TG(18:3(6Z,9Z,12Z)/20:1(11Z)/20:3n6)
Homo sapiens, Harmonizome dataset HMDB Metabolites of Enzymes

Link: http://www.hmdb.ca/metabolites/HMDB53001
Set type: metabolite
Association: protein-metabolite associations by manual literature curation
Measurement: association by literature curation

Genes (34):
- LPL (lipoprotein lipase)
- APOA1 (apolipoprotein A1)
- DGAT2 (diacylglycerol O-acyltransferase 2)
- MOGAT2 (monoacylglycerol O-acyltransferase 2)
- APOC3 (apolipoprotein C3)
- PNLIPRP2 (pancreatic lipase related protein 2 (gene/pseudogene))
- PNLIP (pancreatic lipase)
- CD36 (CD36 molecule (CD36 blood group))
- MGLL (monoglyceride lipase)
- LIPE (lipase E, hormone sensitive type)
- P4HB (prolyl 4-hydroxylase subunit beta)
- LIPF (lipase F, gastric type)
- LIPA (lipase A, lysosomal acid type)
- CES1 (carboxylesterase 1)
- APOA5 (apolipoprotein A5)
- PNLIPRP1 (pancreatic lipase related protein 1)
- CPT2 (carnitine palmitoyltransferase 2)
- CPT1B (carnitine palmitoyltransferase 1B)
- APOA4 (apolipoprotein A4)
- APOE (apolipoprotein E)
- MOGAT1 (monoacylglycerol O-acyltransferase 1)
- DGAT1 (diacylglycerol O-acyltransferase 1)
- CETP (cholesteryl ester transfer protein)
- PNPLA3 (patatin like domain 3, 1-acylglycerol-3-phosphate O-acyltransferase)
- PLB1 (phospholipase B1)
- MTTP (microsomal triglyceride transfer protein)
- PNPLA4 (patatin like domain 4, phospholipase and triacylglycerol lipase)
- CEL (carboxyl ester lipase)
- CPT1A (carnitine palmitoyltransferase 1A)
- SLC27A1 (solute carrier family 27 member 1)
- MOGAT3 (monoacylglycerol O-acyltransferase 3)
- APOB (apolipoprotein B)
- LIPG (lipase G, endothelial type)
- LIPC (lipase C, hepatic type)
